Organism: Homo sapiens
Source: miEAA, NPInter precursor

microRNAs (1):
hsa-mir-320a

microRNA set: NSFL1C
